Organism: Mus musculus
Source: miEAA, GO Annotations indirect mature

microRNAs (13):
- mmu-miR-3099-3p
- mmu-miR-3087-3p
- mmu-miR-5135
- mmu-miR-3064-5p
- mmu-miR-292a-5p
- mmu-miR-290a-5p
- mmu-miR-337-3p
- mmu-miR-221-3p
- mmu-miR-3085-3p
- mmu-miR-129-2-3p
- mmu-miR-3470b
- mmu-miR-681
- mmu-miR-129-1-3p

microRNA set: proteasome regulatory particle assembly (GO:0070682)
